Granular cells, Brain
Pan troglodytes, singleCellBase

Papers: Single-cell-resolution transcriptome map of Human, chimpanzee, bonobo, and macaque brains
Tissue: Brain

Markers, PMID 32424074 (11):
- A2M (alpha-2-macroglobulin)
- GAD1 (glutamate decarboxylase 1)
- GAD2 (glutamate decarboxylase 2)
- GJA1 (gap junction protein alpha 1)
- MBP (myelin basic protein)
- MOBP (myelin associated oligodendrocyte basic protein)
- NEUROD1 (neuronal differentiation 1)
- PCP4 (Purkinje cell protein 4)
- RELN (reelin)
- SLC17A7 (solute carrier family 17 member 7)
- TIAM1 (TIAM Rac1 associated GEF 1)
